# chromosome 15q11.2 deletion syndrome

Organism: Drosophila melanogaster
Source: Alliance of Genome Resources disease annotations

A chromosomal deletion syndrome that is characterized by intellectual disability, dysmorphic facies, psychiatric illness and autism spectrum disorder, has material basis in autosomal dominant inheritance of partial deletion of the long arm of chromosome 15.

Associated genes (2):
- Cyfip (Cytoplasmic FMR1 interacting protein): implicated, CEA (Cyfip<85.1>) PMID:32200800; CEA (Cyfip<85.1>) PMID:31202490; CEA (P{GD11477}unspecified) PMID:32579612; 3 more
- Ube3a (Ubiquitin protein ligase E3A): implicated, CEA (P{UAS-Ube3a.R}unspecified) PMID:32344153

Identifier: DOID:0060393
Synonyms: 15q11.2 microdeletion; 15q11.2 microdeletion syndrome; chromosome 15q11-q13 duplication syndrome; duplication 15q11-q13 syndrome
Parent terms: is a autosomal dominant disease; is a chromosomal deletion syndrome; is a intellectual disability
